Organism: Mus musculus
Source: UniBind robust binding sites (part 4 of 9)
Method: ChIP-seq peaks with a well-placed motif match, within 1000 bases of a transcription start site; from most of the collection's experiments

Genes with a site, most supported first, continued:
Elmo1, Trim27, ENSMUSG00000084788, Aldh5a1, ENSMUSG00000086448, Ripk1, Bphl, Tbc1d7, Ranbp9, Nup153, Cenpp, Nol8, Gm22806, Simc1, Gm16249, Zfp346, Grk6, Hnrnpk, Rmi1, ENSMUSG00000021557, Cdk20, ENSMUSG00000113696, ENSMUSG00000112964, Homer1, Cert1,
Enc1, ENSMUSG00000114689, Smim15, Ccno, Gm48857, Top2b, Ube2e2, 4930572O13Rik, Wnt5a, Lrtm1, Chdh, Stab1, Gm49034, ENSMUSG00000115209, ENSMUSG00000086124, Gch1, Mapk1ip1l, Lgals3, Dlgap5, Klhl33, Mettl17, Tm9sf1, Gm49747, Cryl1, Ift88,
Lats2, Gm49361, Nup58, Tnfrsf19, ENSMUSG00000097997, Hmbox1, Ints9, Pbk, Gm5464, Ccar2, Esd, Gm48931, Dgkh, Sugt1, Bora, Mzt1, Abcc4, Ggact, 4930594M22Rik, Wdr70, Mtmr12, Zfp622, Ywhaz, Gm16006, Tyw2,
A1bg, ENSMUSG00000099034, Tigd5, Sharpin, Maf1, Mroh1, Arhgap39, 1110038F14Rik, Gm49490, Cdc42ep1, Tmem184b, Rbx1, ENSMUSG00000075511, Phf21b, Trmu, Gm49548, Ppp6r2, Arsa, ENSMUSG00000118456, Alg10, Mir7648, Zcrb1, Pphln1, ENSMUSG00000097643, Slc38a2,
4930578M01Rik, Smarcd1, Dazap2, ENSMUSG00000097093, Aaas, Gm36246, Tfap4, Anks3, Dnaaf8, Glyr1, Ubn1, Bmerb1, Ifitm7, Top3b, Mapk1, Aifm3, Klhl22, Gm15760, Gp5, Ppp1r2, Rabl3, Gtf2e1, Arhgap31, Gm19522, ENSMUSG00000102101,
ENSMUSG00000097876, 4930453N24Rik, ENSMUSG00000116993, Setd4, Chaf1b, ENSMUSG00000117289, Mx1, Scaf8, Gm21926, Gm41517, Rsph3b, Gm49719, T2, Plg, Wdr27, 1600012H06Rik, Psmb1, Gm6712, Flywch2, Elob, Atp6v0c, Rab40c, Atp6v0e, Kifc5b, Itpr3,
Tmem217b, Btbd9, Gm50240, Gm50103, Rnf5, Ppt2, Gm20460, ENSMUSG00000106106, Gm20517, Bysl, Med20, Mpnd, Kdm4b, A930002H24Rik, Pja2, Ddx11, Arhgap28, Dpy30, Strn, Qpct, Rhoq, Rab18, Esco1, Gm23207, Nrep,
Gm10549, Srp19, ENSMUSG00000100320, Diaph1, C330018D20Rik, Mir145a, Ptpn2, Rpl17, Gm23301, Snord58b, Gm20544, Rbfa, Cndp1, Tesmin, ENSMUSG00000024869, Nudt8, 4833408A19Rik, Syt12, Drap1, AI837181, Rela, ENSMUSG00000098865, Rtn3, Mta2, Tmem132a,
D030056L22Rik, Gm50130, Rpl31-ps20, Lipa, Gm47735, Cyp2c67, Cyp2c68, Cyp2c37, Tctn3, Sfxn3, Elovl3, Gm16299, Fam171a1, Rsu1, Dnajc1, Dpp7, Tmem250, Card9, Egfl7, Med22, Rpl7a, Gm23969, Stkld1, Gfi1b, Sptan1,
Set, Zdhhc12, Fpgs, Ttc16, Ptrh1, Gm13537, Wdr38, ENSMUSG00000085755, Golga1, Scai, Atp5k-ps4, Bbs5, Fastkd1, Mettl5, ENSMUSG00000085735, Map3k20, Cdca7, Prkra, Sestd1, Psmc3, Gm13778, Madd, Acp2, ENSMUSG00000086206, Tspan18,
Accs, Lgr4, Fsip1, Eif2ak4, Bub1b, Ubr1, Secisbp2l, Ncaph, Gm14011, Sirpa, Ptpra, Pank2, Cd93, Nsfl1c, Tbc1d20, 6820408C15Rik, Zcchc3, Bcl2l1, E2f1, Cpne1, Rbm12, Gm28036, Gm14225, 5430405H02Rik, Ralgapb,
ENSMUSG00000099632, A530013C23Rik, Bmp7, Gm14325, E2f5, Ca13, Gm30667, ENSMUSG00000085702, Mfn1, ENSMUSG00000077559, Bltp1, Schip1, Gm37256, Pear1, Hdgf, Arhgef2, Msto1, Tpm3, Rps27, Gm16048, Them4, Rfx5, ENSMUSG00000085956, Ensa, Vps45,
H2bc21, H2ac20, Lamtor5, ENSMUSG00000088185, Gm10652, Fnbp1l, H2az1, ENSMUSG00000105676, Lmo4, Uox, Plag1, Chchd7, Otud6b, Mir6400, Rngtt, Gm11934, Aco1, Dcaf12, Kif24, Nudt2, Hint2, Tex10, Rnf20, Rad23b, Cdk5rap2,
Nfib, Cer1, Angptl3, ENSMUSG00000086385, Ak4, Plpp3, Zyg11b, Kti12, Cdkn2c, Akr1a1, Dmap1, Cdc20, Exo5, Zfp69, Ptp4a2, Syf2, Tcea3, Cda, Crocc, Hspb7, Tmem51, Lzic, Nmnat1, Errfi1, 1700045H11Rik,
Phf13, Rer1, Morn1, Mib2, Ankib1, Cyp51, Abcb4, Klhl7, ENSMUSG00000089475, ENSMUSG00000054116, Dnajb6, ENSMUSG00000053121, ENSMUSG00000107277, Fam53a, ENSMUSG00000097271, Mxd4, Gm22847, Sh3tc1, Zbtb49, Lyar, Gm42983, Ncapg, 1600023N17Rik, Rell1, Shisa3,
ENSMUSG00000106947, Fip1l1, ENSMUSG00000106900, Gm43101, ENSMUSG00000072852, Gc, Gm43449, Gm19619, Art3, Sowahb, Plac8, Lrrc8d, Mtf2, Zfp1007, Alkbh2, Gcn1, Ptpn11, Trafd1, Gm42020, Mapkapk5, Rhof, Setd1b, Dhx37, Septin14, Vkorc1l1,
Gusb, Gm42467, Gtf2ird2, Gm42884, Mettl27, Gm25492, Bud23, Dnajc30, Hip1, Trim56, Ephb4, Gm36266, Pdgfa, Gm43338, Ap5z1, Wipi2, Zkscan5, 4930573C15Rik, Rasl11a, Sgce, C1galt1, ENSMUSG00000098567, Ing3, Snd1, Smkr-ps,
Nrf1, Cep41, Plxna4os1, Ezh2, Zfp862-ps, Aoc1, Cbx3, Nod1, Inmt, Mindy4, ENSMUSG00000106152, Gm29438, Tgoln1, Mob1a, Tet3, Spr-ps1, Gkn3, Rab7, Rpn1, Gm44170, Slc41a3, Gt(ROSA)26Sor, Emc3, Fancd2, Hrh1,
Cxcl12, Gm45083, Fbxl14, Kdm5a, Gm44124, Gm44148, Iqsec3, C1ra, ENSMUSG00000107761, Ferry3, ENSMUSG00000107946, Ybx3, Gm17088, Crebl2, Emp1, Ndufa3, Tmem238, Fiz1, U2af2, ENSMUSG00000098900, ENSMUSG00000110105, Clcn4, Mir5620, Zfp446, Trim28,
Mzf1, Sult2a5, Obox4-ps2, Meis3, 9330104G04Rik, ENSMUSG00000108807, Apoe, Zfp574, Gm44641, Gm44702, Psenen, U2af1l4, Gm49396, Ffar2, Gramd1a, Cebpg, Gpatch1, Zfp939, ENSMUSG00000046372, Gm33989, Gm17102, AW146154, Gm45713, Flt3l, Hsd17b14,
Fgf21, Abcc6, Tsg101, Prmt3, Fan1, Gm44752, Idh2, Ttll13, Blm, Crtc3, Abhd17c, Rsf1, Aamdc, Omp, Arrb1, Stard10, Numa1, Trim21, Fhip1b, Ctr9, Bmal1, Psma1, ENSMUSG00000030664, Snord14a, Thumpd1,
Gga2, Chp2, Sgf29, 2510046G10Rik, Mvp, Itgal, Zfp747, Ctf1, Orai3, Hsd3b7, ENSMUSG00000108696, Htra1, Chst15, Ptpre, Ppp2r2d, Mapk1ip1, Gm45785, Mir210, Phrf1, Cdhr5, Rplp2, Clec4g, Evi5l, Gm7461, Gm6410,
Arhgef7, Gm15348, Adprhl1, Agpat5, Golga7, Adam9, Gm45411, Nrg1, Purg, Fgl1, Ankrd37, Gm16675, Sap30, Naf1, Ndufa13, Upf1, Myo9b, Haus8, Klf2, Gipc1, C330011M18Rik, Nacc1, Prdx2, Thsd8, Tnpo2,
Fbxw9, A230103J11Rik, Mmp15, Dync1li2, ENSMUSG00000110630, Ca7, B3gnt9, Elmo3, Ctcf, Dus2, Ddx28, Atxn1l, Tat, Fcsk, Bcar1, Kars1, Terf2ip, Necab2, A330074K22Rik, Irf8, ENSMUSG00000097097, Banp, Gm27011, Cdk10, Arv1,
Ttc13, Gm26759, Dync2h1, Tmem123, Cfap300, Cep57, Fam76b, Shfl, Angptl6, Cdkn2d, Qtrt1, Gm16853, Zfp810, Pus3, Sik2, Neil1, Mir6385, Uaca, Pias1, Uchl4, Lrrc1, Gsta1, Gm46146, Bckdhb, Gm36278,
Adamts7, Rasa2, Uba5, Acad11, Rbm15b, Nprl2, Cyb561d2, Gmppb, Rnf123, Slc26a6, Ccdc12, Pdcd6ip, Gm47134, Tmem158, Sacm1l, Magix, Timm17b, Gm6787, Rgn, Ndufa1, Rnf113a1, Zdhhc9, ENSMUSG00000080555, Slc10a3, Dkc1,
Tab3, Med12, Cxcr3, Hmgn5, Trmt2b, Timm8a1, Gla, Hnrnph2, Apex2, Cdkl5, Mrpl15, Rgs20, Rrs1, Snhg6, Prex2, Rdh10, Tmem14a, Gm37591, Uggt1, Tmem131, Tsga10, Gm26805, Eif5b, Txndc9, Rnf149,
Map4k4, ENSMUSG00000041878, Slc40a1, Pgap1, Kctd18, Nop58, Creb1, Rpl37a, Gm37931, Mogat1, Gm38365, Ugt1a6a, Cops8, Ilkap, Mab21l4, Gm17634, Serpinb8, Gm3508, Ddx18, Gpr39, Yod1, Plekha6, Kdm5b, Cfhr4, Rgs2,
ENSMUSG00000103238, Gm15479, Gm29282, Suco, Fcgr2b, Ppox, Ncstn, Copa, Dcaf8, Itpkb, ENSMUSG00000055676, H3f3a, H3f3aos, Nenf, Gm37027, Mthfd1l, Esr1, Katna1, Gm25410, Gm5420, E030030I06Rik, Gm40614, Gm26564, Tspyl4, Fyn,
ENSMUSG00000111358, Ascc3, Oit3, Cdk1, 1700113B09Rik, C730027H18Rik, Arid3a, Cirbp, Klf16, Lmnb2, Slc41a2, Nuak1, Abtb3, ENSMUSG00000112326, Gm47591, Gm48761, Gm15663, Bbs10, Cct2, ENSMUSG00000112796, Msrb3, ENSMUSG00000086522, Xpot, Spryd4, Gm26876,
Mmp19, Cd63, Drg1, Patz1, Smtn, Tug1, Gal3st1, Sec14l4, Thoc5, Tmed4, Gm24000, Gm12050, Fam161a, Xpo1, Rtn4, Eml6, Ranbp17, Or2v1, Mgat4b, Sparc, Gm12247, Sh3bp5l, Cops3, Mief2, Sack1g,
Ubb, Trpv2, Borcs6, 9130213A22Rik, Ctdnep1, Elp5, ENSMUSG00000105100, Asgr2, Camta2, Ctns, Shpk, Glod4, Mrm3, Gm10392, Nufip2, Proca1, Sdf2, Ccnq, Lyrm9, Ccl2, Slfn5, AA465934, Ap2b1, Hnf1b, Chct1,
Bcas3os2, ENSMUSG00000099291, ENSMUSG00000104856, C030037D09Rik, Mmd, Cox11, Itga3, Gm11534, Gm20644, Krt10, Cavin1, 4930417O22Rik, Gpatch8, Gfap, Wnt9b, Tanc2, Slc39a11, Cdc42ep4, Nup85, Grb2, Trim65, Birc5, Gm11747, P4hb, Rac3,
ENSMUSG00000082510, Qtgal, Wdcp, Sdc1, ENSMUSG00000096940, Rpl21-ps2, Ywhaq, Dld, Bcap29, Dus4l, Cog5, ENSMUSG00000096214, Snx6, Brms1l, Frmd6, ENSMUSG00000113900, 3110056K07Rik, Arid4a, Mnat1, Wdr89, Max, Fut8, ENSMUSG00000112150, Rdh11, 9430078K24Rik,
Zfp36l1, Gm26796, Coq6, Isca2, Npc2, Gm48296, Serpina10, Gm3379, Dio3, Dync1h1, Gm35558, Wdr20, Rcor1, Zfyve21, Xrcc3, Cdca4, Rapgef5, Larp4b, Sfrp4, Zfp322a, H2bc9, Exoc2, Gm48703, Gm26395, ENSMUSG00000114638,
ENSMUSG00000114866, Eef1e1, Slc35b3, ENSMUSG00000096932, Nedd9, Rnf144b, Gm37238, Nfil3, Eif4e1b, Dok3, Kif27, ENSMUSG00000114526, Gm47123, Gm49230, Zfp595, D030007L05Rik, Aggf1, Rad17, ENSMUSG00000052293, ENSMUSG00000078941, Ccnb1, Slc30a5, Cd180, Erbin, Dimt1,
Zswim6, Setd9-ps, Snx18, Pxk, ENSMUSG00000114352, Ccdc66, Gm48933, Pip4p1, Or5au1, Parp4, Micu2, ENSMUSG00000097303, Esco2, ENSMUSG00000114396, Fndc3a, Ccdc122, Lacc1, Ndfip2, Gpc5, Rap2a, C6, Lmbrd2, ENSMUSG00000115355, Mtbp, Mrpl13,
Mtss1, Ly6c1, Zfp41, Ccdc166, Cpsf1, ENSMUSG00000116413, Pdxp, Polr2f, 1700088E04Rik, Gm49421, Cyp2d9, ENSMUSG00000099086, ENSMUSG00000087397, Gm49449, Nckap5l, Dip2b, Mir6962, Copz1, Crebbp, Nmral1, Nubp1, Rsl1d1, 2610020C07Rik, Mpv17l, Ranbp1,
Trmt2a, Crygs, Gm45338, Gm41434, Mb21d2, Tmem44, Osbpl11, Wdr5b, Gramd1c, Gm49585, Cep97, Zbtb11, Tbc1d23, Ltn1, Usp16, Sod1, Gm49961, Hlcs, Brwd1, Hmgn1, ENSMUSG00000023795, ENSMUSG00000100402, Fam120b, 4933401D09Rik, Ccnf,
Snora78, Ift140, Jmjd8, Gm16580, Gm50269, Fkbp5, Mapk14, Glo1, Wdr4, Zfp763, Dhx16, Adgrf1, Clic5, Lrrc73, Dnph1, Mrpl2, Mea1, Klhdc3, Tbcc, Foxp4, Trem2, Lrg1, Plin3, ENSMUSG00000073374, Gm49910,
Ttc27, Rasgrp3, Fam98a, Prkd3, Ston1, Kif5b, ENSMUSG00000117519, Garem1, Zfp24, Polr2d, Gm26533, Brd8, Kif20a, Hbegf, Sra1, ENSMUSG00000118117, Yipf5, Snx24, AC163347.1, Myo5b, Ctdp1, Rhod, A930001C03Rik, Rab1b, Ccdc85b,
Fibp, Ppp2r5b, Vegfb, Naa40, Rcor2, Mir6991, Slc22a30, Bscl2, Gm50324, Gna14, Carnmt1, Fxn, Dock8, Minpp1, Gm54639, Ankrd22, Ifit1, Ifit1bl2, Slc16a12, Gm50116, Gm38345, Cyp2c38, Tm9sf3, Rrp12, Cyp2c23,
4930414N06Rik, ENSMUSG00000117848, Gbf1, ENSMUSG00000097636, Pdcd4, Vwa2, Csf2ra, Dclre1c, Prpf18, Gm13270, Mir7655, Gm13387, Rabl6, Ubac1, Snora17, Adamts13, Cacfd1, Adamtsl2, Mrps2, Ntng2, Rapgef1, Slc27a4, Gm16323, Gm32316, Stxbp1,
Ppp6c, Stam2, Fign, Dhrs9, Chrna1os, Ddb2, Lrp4, ENSMUSG00000075036, Mapk8ip1, Ext2, ENSMUSG00000075020, Gm13996, Gm13885, Kif18a, Ccdc34, Aqr, G630016G05Rik, ENSMUSG00000086328, Ccdc32, Knl1, Ppip5k1, Pdia3, Catsper2, Ell3, Nphp1,
Itpa, Dnaaf9, Gm22245, Macrod2, Dstn, Nxt1, H13, Kif3b, Mapre1, Uqcc1, Rbl1, Manbal, Wfdc12, Sdc4, Spata2, ENSMUSG00000087684, Mocs3, Dpm1, ENSMUSG00000093752, Npepl1, Mrgbp, Dnajc5, Rgs19, ENSMUSG00000103881, ENSMUSG00000106584,
Dcun1d1, Hspa4l, Noct, Gm30074, Siah2, Gm16129, ENSMUSG00000103718, Mfsd1, Ppm1l, Serpini1, Map9, Etv3, Ntrk1, Iqgap3, Slc25a44, Gm37584, Gm43714, Pygo2, Cgn, Psmb4, Pip5k1a, Fmo5, Zfp697, Gdap2, Wdr3,
Gm43071, Gstm3, Tmem167b, Egf, Gar1, Papss1, Gm23196, Tmem68, Tgs1, Rab2a, Wwp1, Ufl1, ENSMUSG00000087049, Rpp25l, Zbtb5, Stra6l, Ncbp1, Tstd2, Anp32b, Acnat1, Gm11266, Rraga, Plaa, Mysm1, ENSMUSG00000086251,
Mier1, Dynlt4, Rnf220, Ctps1, Rlf, Cap1, Oscp1, Zmym1, Wasf2, Map3k6, Mtfr1l, Ldlrap1, Rcan3, Nipal3, Ubxn10, ENSMUSG00000097620, Fbxo6, Ssu72, Akap9, Gtpbp10, Steap2, Hgf, Rbm33, Nom1, Ost4,
Tnip2, Mir7036b, Bloc1s4, Gm43701, Bod1l, Cc2d2a, C030018K13Rik, Gm3716, ENSMUSG00000107125, Tmem33, Gm40314, Tec, Tmem165, Gm21049, Mthfd2l, Parm1, Cxcl9, Ccng2, Cnot6l, Anxa3, Gm42759, Cfap299, Lin54, Thoc2l, Rps15a-ps5,
Tgfbr3, Gm42596, Pus1, Mn1, Ankrd13a, 4930515G01Rik, Rnf10, Vsig10, ENSMUSG00000072688, Gm43052, Ddx54, Rpl6, Gm26205, Adam1a, Gm42878, Clip1, ENSMUSG00000104932, Gm43752, Gm15627, Dtx2, Trip6, Agfg2, Zcwpw1, ENSMUSG00000084934, Actb,
Spdye4b, Gm42431, Gm8458, Katnal1, Brca2, N4bp2l1, Gng11, Peg10, Cav1, ENSMUSG00000098874, Pot1a, Arf5, Atp6v1f, Zc3hc1, Tmem209, Ssmem1, Akr1b1, Cnot4, Nup205, Tax1bp1, Gm43966, ENSMUSG00000108260, Vopp1, Gm15402, Dqx1,
Tex261, Eefsec, ENSMUSG00000107561, Crbn, Setd5, Camk1, Sec13, Atg7, Ccdc77, Pex26, Rad51ap1, Tigar, Pzp2, ENSMUSG00000098268, Magohb, Gm44958, Atf7ip, Gm44140, Aebp2, Ergic2, 4732416N19Rik, Rpl28, Zfp667, Zfp296, Cblc,
Bcl3, Zfp111, Phldb3, Atp1a3, ENSMUSG00000108523, ENSMUSG00000108518, Pld3, Zfp607a, Mrps12, Sars2, Actn4, 2200002D01Rik, Spint2, Proser3, Scgb2b3, Lsm14a, ENSMUSG00000108732, 1700028J19Rik, Myh14, Vrk3, Svip, Snrpa1, Selenos, Gm45081, Ttc23,
6030442E23Rik, ENSMUSG00000066697, Ap3s2, ENSMUSG00000097699, Ramac, Ints4, Gm44507, Serpinh1, ENSMUSG00000110195, Nup98, Snora3, Btbd10, Sox6, 1110004F10Rik, ENSMUSG00000087621, Gm44652, Gprc5b, Rbbp6, ENSMUSG00000108452, Mapk3, Zfp668, Gm15582, Dock1, Zfp511, Tubgcp2,
Hras, Lrrc56, Mob2, Ins2, Tspan32os, Gm44929, Elavl1, B930025P03Rik, Tfdp1, Upf3a, Fbxo25, 1810012K16Rik, Mrps31, Gm45453, ENSMUSG00000043794, Erlin2, Wrn, Gtf2e2, Gm26978, Saraf, Tusc3, Asah1, ENSMUSG00000110409, Casp3, Primpol,
E030037K01Rik, Aga, Csgalnact1, Atp6v1b2, Slc18a1, Unc13a, Cherp, Large1, Usp38, Mir1199, Syce2, Dnaja2, Cyld, ENSMUSG00000110138, Polr2c, Cfap20, Dpep2, Mon1b, Wwox, ENSMUSG00000110592, Atmin, Cmip, Meak7, Rpl13, ENSMUSG00000064450,
Rab4a, Agt, Exoc8, Alkbh8, Gm47334, ENSMUSG00000111330, Taf1d, Zfp560, ENSMUSG00000110910, Slc44a2, Yipf2, Timm29, Ccdc159, Dpy19l1, Gm47772, Herpud2, Gm29642, Snx19, ENSMUSG00000111109, Chek1, Stt3a, Gm26787, Gm16096, Tlcd5, Pou2f3,
Arcn1, ENSMUSG00000111082, Cep164, 2310030G06Rik, Cul5, Gm16124, Skic8, Tmem266, Commd4, Stoml1, Neo1, Bbs4, Myo9a, Senp8, Gm48193, Gm36033, Oaz2, Herc1, Vps13c, Anxa2, Tcf12, Tex9, Arpp19, Phip, Snx14,
Gm38091, Paqr9, ENSMUSG00000097777, Rbp2, Copb2, ENSMUSG00000051074, Gm5627, ENSMUSG00000102300, Sema3b, Inka1, Mir191, ENSMUSG00000092915, Wdr6, Dhx30, Setd2, Ccrl2, Dclk3, Vill, Acvr2b, Ano10, Lars2, Hdac6, 1810030O07Rik, Usp11, Klhl13,
Gm14523, Lamp2, Bcorl1, Cd40lg, Cd99l2, Mecp2, Dnase1l1, Tafazzin, Gm6964, Magt1, Phf8, Pir, G530011O06Rik, Gm37409, Msc, ENSMUSG00000054493, Aox3, ENSMUSG00000100202, Als2, Mreg, ENSMUSG00000094655, Smarcal1, Ctdsp1, Mir375, Glb1l,
Stk16, Pid1, Itm2c, Nucleolin, Ptma, ENSMUSG00000095942, Gm15375, Hjurp, Sh3bp4, Gpr35, Dtymk, Pam, Vps4b, ENSMUSG00000100457, Dsel, Actr3, Dars1, Gm28040, Golt1a, Kiss1, Prelp, Adora1, Shisa4, Ipo9, Gpr25,
Dennd1b, Rgl1, Ralgps2, ENSMUSG00000101905, Mettl18, Firrm, Ildr2, Adamts4, Igsf8, Gm26077, Sdccag8, Cep170, Hnrnpu, Tfb2m, Cnst, Gm38293, Lyplal1, Kctd3, Gm38245, Pacc1, 1700034H15Rik, Utp25, Gm18942, Ccn2, Gm36908,
Trmt11, ENSMUSG00000111368, Prdm1, Prep, ENSMUSG00000112710, Rufy2, Herc4, ENSMUSG00000045391, Specc1l, Lrrc75b, Dip2a, Pcnt, Ftcd, Pcbp3, Adarb1, Gm15122, Mex3d, Mir1191b, Ncln, Appl2, Fhl4, Tmem263, Pwp1, Syn3, Actr6,
Tmtc2, Tmem19, Gm4065, ENSMUSG00000112716, Gm35696, Agap2, Rbms2, Cs, Rasl10a, Ahsa2, 1700030C12Rik, Gm47279, Cfap36, Sqstm1, Adamts2, Xtbd1, Tcf7, Trim17, H2ac25, H2bc26, Gjc2, Mprip, Ncor1, Snord49b, Snord49a,
ENSMUSG00000086677, Rpl26, Cyb5d1, Naa38, Sat2, 2810408A11Rik, Neurl4, Slc2a4, Xaf1, Zzef1, Dhrs13, Dhrs13os, Supt6, Lgals9, Wfdc21, Ddx52, Dusp14, Aatf, ENSMUSG00000096205, Hlf, Mrpl27, Eme1, Xylt2, Gm11542, Gm11513,
Slc35b1, Gm29477, Pip4k2b, Mir8102, Fbxl20, Top2a, Smarce1, ENSMUSG00000086163, ENSMUSG00000091478, Dnajc7, Psme3, Rdm1, ENSMUSG00000065767, ENSMUSG00000064702, Cyb561, Gm9910, Limd2, ENSMUSG00000075480, Psmd12, Wipi1, Sox9, Galk1, Srsf2, Syngr2, Gm20708,
Gm11748, Cbx2, Sgsh, Slc26a11, Endov, A930037H05Rik, Nploc4, Alyref, Anapc11, Itsn2, Gm3625, Gm47391, Smc6, Gen1, Gm48607, Cbll1, Polr1f, Crppa, ENSMUSG00000091007, Gm18939, ENSMUSG00000086372, Trappc6b, Fancm, 9330151L19Rik, Gm49383,
Pole2, Actr10, Gpr135, Syne2, Dcaf4, Acot1, Irf2bpl, Gm47138, Efcab11, Nrde2, Itpk1, Ubr7, Gon7, Gm28051, Serpina1b, Serpina3k, Atg2b, Hsp90aa1, Exoc3l4, BC005537, Irf4, Psmg4, Ppp1r3g, ENSMUSG00000100932, Gm47732,
Riok1, Cage1, Txndc5, Bloc1s5, Gm47400, Elovl2, 4930471G24Rik, Ninj1, Gm48623, Higd2a, Nop16, Cltb, Pdlim7, B230219D22Rik, Pcbd2, Slc25a48, Lect2, Tut7, ENSMUSG00000114354, Habp4, Ptdss1, Mterf3, Zfp748, 9430065F17Rik, Zfp493,
Glrx, Rhobtb3, Nr2f1, Polr3g, Mblac2, Gm22778, Polk, Ocln, 3830408C21Rik, Tmem267, 3110070M22Rik, ENSMUSG00000072723, Gm26661, Flnb, Usp54, ENSMUSG00000114349, ENSMUSG00000114553, Gdf2, Glud1, Shld2, Gm49123, Cnih1, Tlr11, Pck2, Ipo4,
Eef1akmt1, 1700039M10Rik, Rnaseh2b, Neil2, Adra1a, Gpalpp1, Nufip1, ENSMUSG00000053821, ENSMUSG00000088971, ENSMUSG00000114980, Oxct1, Skp2, Npr3, Gm5144, Sdc2, Laptm4b, Gm34529, Rrm2b, Lrp12, Washc5, Ptk2, Gm49066, Arc, Ly6e, Top1mt,
Zfp623, Scrib, ENSMUSG00000088128, Hgh1, Gm22107, Gcat, ENSMUSG00000116287, Gtpbp1, Rps19bp1, Polr3h, Gm49463, Bik, Siral2, Lncppara, Cimap1b, Cpne8, Pced1b, Ccnt1, ENSMUSG00000091050, Rhebl1, ENSMUSG00000116223, Mcrs1, 1700120C14Rik, Prpf40b, Eef2kmt,
Dexi, Gm38619, Med15, Yeats2, Abcf3, Psmd2, ENSMUSG00000116996, ENSMUSG00000097621, ENSMUSG00000116570, Gm26419, ENSMUSG00000116714, Fyttd1, Ccdc14, Pdia5, ENSMUSG00000086324, Polq, Dcbld2, ENSMUSG00000086827, St3gal6, Adamts1, Runx1, Gm4829, Rsph3a, Gm1604a, Gm5091,
Gm50433, Zfp229, 6330415G19Rik, Zfp13, Prss27, Kctd5, ENSMUSG00000085185, Ntn3, Tsc2, Nthl1, Telo2, ENSMUSG00000117007, Cmtr1, Gm50245, Akap8, Hsd17b8, H2-DMa, Vars2, Ppp1r11, Slc35b2, Mad2l1bp, Tjap1, ENSMUSG00000084572, AI661453, Gm25201,
Lonp1, Mllt1, Lbh, Thumpd2, Gm19689, Eml4, Mta3, Calm2, Gm30794, ENSMUSG00000117361, Gm50040, Ppp1r21, Mkx, ENSMUSG00000117356, ENSMUSG00000092097, Riok3, ENSMUSG00000117627, Pik3c3, Sap130, Sft2d3, Iws1, Fam53c, Fchsd1, Ap3s1, ENSMUSG00000093026,
Mir378a, Ablim3, Adrb2, Gm9949, Oacyl, Gm50119, Smad2, Ark2n, ENSMUSG00000056682, Atp9b, Mir5112, ENSMUSG00000117718, LOC132660285, Scyl1, Syvn1, Spindoc, ENSMUSG00000099923, Syt7, Sdhaf2, Cpsf7, Pten, Gm50239, Btaf1, Slc35g1, Kazald1,
Sufu, Pcgf6, Mxi1, Smc3, Atrnl1, ENSMUSG00000043623, Fam204a, Rpp38, ENSMUSG00000103570, Tmem141, Gpsm1, AA645442, Spaca9, Ak8, Gle1, Lrrc8a, ENSMUSG00000100747, Sh2d3c, Cntrl, Ggta1, Gm13511, Gm13504, Tnfaip6, Gm13576, Sp3,
ENSMUSG00000086813, Itgav, Timm10, Ckap5, Arhgap1, Mdk, Ttc17, 2810002D19Rik, Nat10, Cd59a, Prrg4, ENSMUSG00000098946, ENSMUSG00000099166, ENSMUSG00000099243, Emc4, Ccdc9b, Knstrn, Rpusd2, Gm28042, ENSMUSG00000087458, Jmjd7, Capn3, Haus2, Lrrc57, Map1a,
Spg11, Adra2b, Mtln, Spef1, Cdc25b, Rassf2, Tmem230, ENSMUSG00000001768, Cstdc2, Entpd6, Gins1, Id1, Tm9sf4, Commd7, Zfp341, ENSMUSG00000097602, Eif2s2, Procr, Aar2, Sack1d, Gm16751, Stk4, Ptpn1, Gnasas1, ENSMUSG00000098342,
ENSMUSG00000098535, Mtg2, Zfp512b, Fabp5, Ect2, 1700125G22Rik, Sec62, Spry1, Gm42922, Mfsd8, Gm2011, Pgrmc2, 4930593A02Rik, Tmem144, Tdo2, Trim2, Mef2d, Smg5, Ssr2, ENSMUSG00000093390, Snapin, Zfp687, Lysmd1, Scnm1, Mindy1,
Prpf3, Gm26594, BC028528, Prkab2, Sec22b, Gm15999, ENSMUSG00000081919, Dennd2c, Csf1, Gstm5, 4933431E20Rik, Gm12524, Gm43435, Clcc1, Stxbp3, S1pr1, Gm9889, Cdc14a, Gclm, Synpo2, Ank2, Cfi, Metap1, Pkn2, Gm43646,
9530052C20Rik, Znhit6, Gm24494, Ggh, Map3k7, Mdn1, Lyrm2, B4galt1, Dnajb5, Grhpr, Exosc3, Trmo, Tbc1d2, Mup10, ENSMUSG00000096891, Mup22, Mup16, Wdr31, Tnfsf15, Tlr4, Cdkn2b, Tm2d1, ENSMUSG00000088548, Ube2u, Leprot,
Acot11, Stil, Cyp4a32, Efcab14, Mknk1, Gpbp1l1, Cited4, Inpp5b, Yrdc, 1110065P20Rik, Bsdc1, Marcksl1, Ptpru, Gmeb1, Snora16a, Snhg12, ENSMUSG00000105911, Dnajc8, Ptafr, Eya3, Gpr3, Slc9a1, Mir5122, Zfp593, Tmem50a,
C1qa, ENSMUSG00000092848, ENSMUSG00000093294, Rap1gap, Rap1gapos, Pla2g2c, Sdhb, Fbxo42, Casp9, ENSMUSG00000081838, Eno1, Plekhg5, Tmem240, 1500002C15Rik, Fam133b, Gm43017, Crot, Gm37153, Hycc1, Nos3, Rheb, Galntl5, Xrcc2, Depdc5, Ywhah,
Slc75a1, Dhx15, 9230114K14Rik, Tbc1d1, ENSMUSG00000106706, Sgcb, Gm43799, Hopx, ENSMUSG00000087541, Ythdc1, Ankrd17, Slc10a6, Gbp8, Gbp4, Slc49a3, Golga3, ENSMUSG00000086247, Ankle2, ENSMUSG00000104970, Usp30, Tchp, 2210016L21Rik, Srsf9, Rfc5, ENSMUSG00000086075,
ENSMUSG00000095477, ENSMUSG00000085708, Tbx3os1, ENSMUSG00000104872, Gm42651, Gm43756, Glt1d1, Ran, Clip2, Tmem270, Mlxipl, Polr2j, Sh2b2, Ift22, Cldn15, Ppp1r35, Tmem184a, Snx8, Iqce, Kdelr2, Gm20635, Fam220a, Smim10l3, Usp12, Pan3,
Pds5b, Tmem168, ENSMUSG00000098525, Rbm28, Agbl3, Akr1d1, Atp6v0a4, Ssbp1, Malsu1, Mturn, Gm28402, Lsm5, Mrpl19, Dctn1, Atp6v1b1, Gm43917, Gmcl1, Gm44036, Cnbp, ENSMUSG00000107798, Chchd6, Cfap100, Gm44117, Nup210, Kbtbd8,
ENSMUSG00000085413, Suclg2, Shq1, Tamm41, Bms1, C1s1, Mir200c, Cd9, Gucy2c, H4c16, Gm43969, Art4, Etfrf1, Dnai7, Tm7sf3, Mansc4, Ppp1r12c, Tnnt1, Zfp865, Zfp78, Zfp954, 1810019N24Rik, Nop53, ENSMUSG00000093249, Gm45508,
Gm45510, Gm44589, Dact3, Zfp180, Plaur, Nlrp4a, Cyp2f2, Plekhg2, Paf1, Med29, Gm44632, Zfp420, Lgi4, Uri1, Zfp619, Gm44573, Gm20449, 2410002F23Rik, Gm28496, Acp4, Kcnc3, ENSMUSG00000109491, Pnkp, Mir7054, Trpm4,
Cyth2, Gm45444, Gtf2h1, ENSMUSG00000087298, Uevld, Nipa2, ENSMUSG00000087178, ENSMUSG00000093170, Gm45102, Pgpep1l, Gm44946, Det1, ENSMUSG00000108791, Gm44706, BC048679, ENSMUSG00000109341, Ctsc, Usp35, Kctd21, Xrra1, Spcs2, Pgm2l1, Gm34821, Fchsd2, Atg16l2,
Gm45344, Trim68, Or51d1, Eif3f, Swap70, Eif4g2, Acsm1, Mosmo, ENSMUSG00000097343, Tnrc6a, Lcmt1, Gm44876, Gm57854, Zfp771, Setd1a, Kat8, Rgs10, Acadsb, Ikzf5, Paox, BC024386, Eps8l2, Gm10575, Dusp8, ENSMUSG00000109958,
Kcnq1ot1, Slc67a1, Gm14376, ENSMUSG00000110245, Erich1, ENSMUSG00000074461, Arhgef10, Defb1, Slc25a15, Tcim, Tm2d2, Letm2, ENSMUSG00000084543, ENSMUSG00000049476, ENSMUSG00000097442, Tnks, ENSMUSG00000085672, Mtnr1a, Sorbs2, Hmgb2, Msmo1, Sh2d4a, Zfp869, Gm20422, Ssbp4,
Ocel1, Prmt9, Noazfp, Dnajb1, Pkn1, Asf1b, Gm10644, Brme1, Cc2d1a, Lyl1, G430095P16Rik, Get3, Aktip, Ces1f, ENSMUSG00000110524, Cpne2, Gm7418, ENSMUSG00000089748, Fhod1, Slc9a5, Tsnaxip1, Ranbp10, ENSMUSG00000060019, Phlpp2, Gm17344,
Ddx19b, ENSMUSG00000084808, ENSMUSG00000110494, 1700016A09Rik, Gm37497, Sult5a1, Rhou, Taf5l, Galnt2, Mre11a, Ankrd49, Fbxl12, Ubl5, Tyk2, Gm39302, Septin7, Hyls1, Pate2, A030010E16Rik, Dpagt1, Bace1, Poglut3, Hykk, Gm47886, Ptpn9,
Loxl1, Tle3, ENSMUSG00000074256, Rplp1, Kif23, Anp32a, Dennd4a, Ciao2a, Tpm1, Ice2, Adam10, Onecut1, Gm47790, Rwdd2a, Pgm3, Syncrip, Mir6386, Ppp2r3a, Aste1, Nek11, Atp2c1, Col6a6, Hyal3, Rbm6, Amigo3,
ENSMUSG00000025646, Cspg5, Clasp2, Cmc1, Gm17399, Plcd1, Gm47289, Ctnnb1, Zfp445, ENSMUSG00000083518, Ftsj1, Dynlt3, C1galt1c1, Frmd7, Stard8, Snx12, Rps4x, Cldn34c1, Cstf2, Cenpi, Slc25a53, Fam120c, Huwe1, ENSMUSG00000065943, Ctps2,
Fancb, Mospd2, Gemin8, Arfgef1, Prdm14, Mcm3, Fam135a, Gm37580, Prim2, 1700001G17Rik, Gm3052, Gm38049, Gm37909, Mir6349, Gm26352, Ormdl1, Pms1, Gm28778, Ankrd44, Sf3b1, Orc2, Gm15834, Flacc1, Pard3bos3, ENSMUSG00000102140,
Plekhm3, Pikfyve, Gm28818, Rufy4, Zfp142, Bcs1l, Ankzf1, Atg9a, Slc4a3, Irs1, Mir8096, Gm15368, Agap1, Scly, Gm37510, Gm37084, Gm38140, Ube2t, Gm26781, Ddx59, 9230116N13Rik, ENSMUSG00000085361, ENSMUSG00000096851, Ier5, Stx6,
Gm37648, Fam20b, F5, Pogk, Fcgr4, Vangl2, Gm36937, Spmip3, Smyd3, Capn2, Disp1, Taf1a, Slc30a10, ENSMUSG00000104394, Cenpf, A130010J15Rik, ENSMUSG00000099208, Zbtb2, Ccdc170, Zc3h12d, Utrn, ENSMUSG00000111447, Pde7b, Vnn1, Tpd52l1,
Gm48045, Slc16a10, Fig4, Ak9, Cep85l, Gm47641, Micu1, Zwint, ENSMUSG00000112789, Gstt1, Vpreb3, ENSMUSG00000112773, Lrrc3, ENSMUSG00000112662, Kiss1r, R3hdm4, Abca7, Ap3d1, Dohh, Polr3b, ENSMUSG00000097309, Ikbip, Apaf1, Lta4h, Metap2,
Fgd6, Vezt, Gm49628, Mir3058, Gm48507, Gm48768, Galnt4, Atxn7l3b, ENSMUSG00000097185, Zfc3h1, Saxo6, Cnpy2, Rnf41, ENSMUSG00000081208, Selenom, Gas2l1, Gm23582, ENSMUSG00000093168, Usp34, Bod1, Ccng1, Gm12165, Irgm1, Aff4, ENSMUSG00000082271,
Cdc42se2, ENSMUSG00000082180, Zfp692, ENSMUSG00000106175, Nt5m, Mir6921, Pmp22, ENSMUSG00000085113, Cox10, ENSMUSG00000087497, ENSMUSG00000086490, Gm12309, C1qbp, ENSMUSG00000084599, Ncbp3, ENSMUSG00000106179, Wdr81, ENSMUSG00000085088, Gm10277, Eral1, Unc119, Mir193a, Ccl7, Pex12, Gm11437,
Znhit3, Bcas3os1, Msi2, Stxbp4, Nme1, Nme1-nme2, Ppp1r9b, Cdk5rap3, D030028A08Rik, Tbkbp1, Npepps, Gm11592, Mien1, Krt23, P3h4, Gm53036, Hspb9, Wnk4, Nsf, Gm11712, Axin2, Kcnj2, Cog1, Cdr2l, Llgl2,
Erln, Prpsap1, Mfsd11, Sec14l1, Gm11729, Ccdc40, Tbc1d16, Rptor, Baiap2, Gm11767, Rhob, Slc7a15, Ddx1, Trib2, ENSMUSG00000097580, Taf1b, Rrm2, Rps7, Sntg2, F730043M19Rik, Bzw2, Ankmy2, Prorp, Ppp2r3c, Mipol1,
Prps1l3, Clec14a, Gm48143, Esr2, Zbtb1, Plekhg3, Mir5135, Gm48242, Acot6, Fam161b, Fcf1, Arel1, Mlh3, Gm48383, Ccdc88c, Lyset, Moap1, Asb2, ENSMUSG00000090185, Ppp4r4, Ppp1r13b, Net1, Gm35413, Pitrm1, Idi1,
Gm48574, Inhba, Gm47721, Gm11292, H4c9, Slc17a3, ENSMUSG00000056257, Slc22a23, 1700011B04Rik, Nrn1, ENSMUSG00000100760, ENSMUSG00000100022, ENSMUSG00000114491, Gm26877, Gm10790, Dek, Gm48581, Fbxw17, Auh, Sfxn1, Fam193b, Ddx46, Ctla2b, Gm49392, Zfp729a

Transcription factor: Rxra (retinoid X receptor alpha)
